# BIOCARTA_LECTIN_PATHWAY

Organism: Homo sapiens
Source: MSigDB C2, Enrichment Map gene sets

Genes (10):
C3, C4A, C4B_2, C6, C7, C8A, C9, MASP1, MASP2, MBL2
